# GO0000287 magnesium ion binding

Organism: Homo sapiens
Source: miEAA, miRWalk GO mature

microRNAs (150):
hsa-let-7a-5p, hsa-let-7b-5p, hsa-let-7c-5p, hsa-let-7e-5p, hsa-miR-1-3p, hsa-miR-100-5p, hsa-miR-101-3p, hsa-miR-103a-2-5p, hsa-miR-103a-3p, hsa-mir-106a, hsa-miR-106a-5p, hsa-mir-106b, hsa-miR-106b-5p, hsa-miR-107, hsa-miR-10a-5p, hsa-miR-122-5p, hsa-miR-1226-3p, hsa-miR-1226-5p, hsa-miR-1229-3p, hsa-miR-124-3p, hsa-miR-125a-5p, hsa-miR-125b-5p, hsa-miR-1260b, hsa-miR-128-3p, hsa-miR-1296-5p,
hsa-miR-1301-3p, hsa-miR-1307-3p, hsa-miR-130a-3p, hsa-miR-130b-3p, hsa-miR-130b-5p, hsa-miR-132-3p, hsa-miR-133a-3p, hsa-miR-133b, hsa-miR-140-3p, hsa-miR-141-3p, hsa-miR-144-3p, hsa-miR-148a-3p, hsa-miR-148b-3p, hsa-miR-149-5p, hsa-miR-150-5p, hsa-miR-153-3p, hsa-miR-155-3p, hsa-miR-155-5p, hsa-miR-15a-5p, hsa-miR-15b-5p, hsa-miR-16-5p, hsa-miR-17-5p, hsa-miR-181a-5p, hsa-miR-181b-5p, hsa-miR-181c-5p,
hsa-miR-181d-5p, hsa-miR-183-5p, hsa-mir-186, hsa-miR-186-5p, hsa-miR-18a-3p, hsa-miR-18a-5p, hsa-miR-192-5p, hsa-miR-193b-3p, hsa-miR-195-5p, hsa-miR-196a-5p, hsa-miR-196b-5p, hsa-miR-197-3p, hsa-miR-19a-3p, hsa-miR-19b-3p, hsa-miR-203a-3p, hsa-miR-204-5p, hsa-miR-20a-5p, hsa-miR-21-5p, hsa-miR-210-3p, hsa-miR-214-3p, hsa-miR-215-5p, hsa-miR-216a-5p, hsa-miR-217-5p, hsa-miR-22-3p, hsa-miR-221-3p,
hsa-miR-222-3p, hsa-miR-23a-3p, hsa-miR-23b-3p, hsa-miR-24-3p, hsa-miR-26a-5p, hsa-miR-26b-5p, hsa-miR-27a-3p, hsa-miR-28-5p, hsa-miR-296-3p, hsa-miR-29a-3p, hsa-miR-29b-3p, hsa-miR-29c-3p, hsa-miR-30a-5p, hsa-miR-30b-5p, hsa-miR-30c-5p, hsa-miR-30d-5p, hsa-miR-30e-5p, hsa-miR-3177-3p, hsa-miR-3187-3p, hsa-miR-32-5p, hsa-miR-320a-3p, hsa-miR-324-3p, hsa-miR-324-5p, hsa-miR-326, hsa-miR-328-3p,
hsa-miR-330-3p, hsa-miR-331-3p, hsa-miR-335-5p, hsa-miR-339-5p, hsa-miR-342-3p, hsa-miR-34a-5p, hsa-miR-361-5p, hsa-miR-370-3p, hsa-miR-372-3p, hsa-miR-373-3p, hsa-miR-374b-5p, hsa-miR-375-3p, hsa-miR-376a-5p, hsa-miR-377-3p, hsa-miR-378a-3p, hsa-miR-421, hsa-miR-423-3p, hsa-miR-423-5p, hsa-miR-424-5p, hsa-miR-425-5p, hsa-miR-454-3p, hsa-miR-455-3p, hsa-miR-484, hsa-miR-494-3p, hsa-miR-500a-5p,
hsa-miR-503-5p, hsa-miR-519a-3p, hsa-miR-519c-3p, hsa-miR-519d-3p, hsa-miR-615-3p, hsa-miR-652-3p, hsa-miR-7-5p, hsa-miR-744-5p, hsa-miR-760, hsa-miR-766-3p, hsa-miR-769-3p, hsa-miR-769-5p, hsa-miR-877-3p, hsa-miR-877-5p, hsa-miR-9-5p, hsa-miR-92a-3p, hsa-miR-92b-3p, hsa-miR-93-3p, hsa-miR-93-5p, hsa-miR-935, hsa-miR-940, hsa-miR-96-5p, hsa-miR-98-5p, hsa-miR-99a-5p, hsa-miR-99b-5p
